# Bopindolol Action Pathway

Organism: Mus musculus
Source: SMPDB, Enrichment Map gene sets
Note: members projected from human orthologs

Genes (40):
- Kcna5 (potassium voltage-gated channel, shaker-related subfamily, member 5)
- Abcc8 (ATP-binding cassette, sub-family C member 8)
- Kcnj8 (potassium inwardly-rectifying channel, subfamily J, member 8)
- Atp1b1 (ATPase, Na+/K+ transporting, beta 1 polypeptide)
- Slc8a1 (solute carrier family 8 (sodium/calcium exchanger), member 1)
- Prkaca (protein kinase, cAMP dependent, catalytic, alpha)
- Adrb1 (adrenergic receptor, beta 1)
- Kcnj2 (potassium inwardly-rectifying channel, subfamily J, member 2)
- Abcc9 (ATP-binding cassette, sub-family C member 9)
- Kcne1 (potassium voltage-gated channel, Isk-related subfamily, member 1)
- Tpm2 (tropomyosin 2, beta)
- Atp2a2 (ATPase, Ca++ transporting, cardiac muscle, slow twitch 2)
- Cacna1c (calcium channel, voltage-dependent, L type, alpha 1C subunit)
- Atp1a1 (ATPase, Na+/K+ transporting, alpha 1 polypeptide)
- Kcnk1 (potassium channel, subfamily K, member 1)
- Ryr2 (ryanodine receptor 2, cardiac)
- Atp1b3 (ATPase, Na+/K+ transporting, beta 3 polypeptide)
- Kcnq1 (potassium voltage-gated channel, subfamily Q, member 1)
- Atp1a2 (ATPase, Na+/K+ transporting, alpha 2 polypeptide)
- Snta1 (syntrophin, acidic 1)
- Cacna1g (calcium channel, voltage-dependent, T type, alpha 1G subunit)
- Kcnj11 (potassium inwardly rectifying channel, subfamily J, member 11)
- Scn5a (sodium channel, voltage-gated, type V, alpha)
- Kcnd3 (potassium voltage-gated channel, Shal-related family, member 3)
- Kcne2 (potassium voltage-gated channel, Isk-related subfamily, gene 2)
- Prkar1a (protein kinase, cAMP dependent regulatory, type I, alpha)
- Kcnj4 (potassium inwardly-rectifying channel, subfamily J, member 4)
- Kcnj3 (potassium inwardly-rectifying channel, subfamily J, member 3)
- Kcnj5 (potassium inwardly-rectifying channel, subfamily J, member 5)
- Dlg1 (discs large MAGUK scaffold protein 1)
- Sntb1 (syntrophin, basic 1)
- Atp1b2 (ATPase, Na+/K+ transporting, beta 2 polypeptide)
- Cacna1h (calcium channel, voltage-dependent, T type, alpha 1H subunit)
- Chrm2 (cholinergic receptor, muscarinic 2, cardiac)
- Cacnb1 (calcium channel, voltage-dependent, beta 1 subunit)
- Atp1a3 (ATPase, Na+/K+ transporting, alpha 3 polypeptide)
- Hcn4 (hyperpolarization-activated, cyclic nucleotide-gated K+ 4)
- Cacna2d2 (calcium channel, voltage-dependent, alpha 2/delta subunit 2)
- Kcnh2 (potassium voltage-gated channel, subfamily H (eag-related), member 2)
- Sntb2 (syntrophin, basic 2)

Identifier: SMP0000657
